Organism: Schizosaccharomyces pombe
Source: PomBase single-locus phenotype annotations

Genes whose perturbation gives this phenotype (2):
- ctp1 (CtIP family endonuclease): ctp1delta (deletion, Chromatin immunoprecipitation experiment) PMID:25965521
- brc1 (BRCT domain protein Brc1): brc1delta (deletion, Chromatin immunoprecipitation experiment) PMID:25965521

Phenotype: increased protein localization to chromatin at rDNA replication fork barrier
A cell phenotype observed in the vegetative growth phase of the life cycle in which the localization of a protein to chromatin at a replication fork pausing site within the eukaryotic rDNA repeat spacer is increased.
Identifier: FYPO:0005594
Synonyms: increased protein localisation to chromatin at rDNA replication fork barrier; increased protein localization to chromatin at rDNA replication fork barrier during vegetative growth; increased protein localization to chromatin at ribosomal DNA replication fork barrier
Parent terms: is a increased protein localization to chromatin at rDNA
